PMC4348661-srep08748-s1.pdf-37-FOXO4 FOXO4
Homo sapiens, Enrichr library Rummagene transcription factors

Study: PMC4348661
Set type: gene sets mined from supplementary tables of open-access papers
Resource: https://rummagene.com/

Genes (24):
- SLC9A6 (solute carrier family 9 member A6)
- PABIR2 (PABIR family member 2)
- HIF1AN (hypoxia inducible factor 1 subunit alpha inhibitor)
- BCAR3 (BCAR3 adaptor protein, NSP family member)
- ZNF644 (zinc finger protein 644)
- ADAMTS2 (ADAM metallopeptidase with thrombospondin type 1 motif 2)
- CSF1R (colony stimulating factor 1 receptor)
- PRPF6 (pre-mRNA processing factor 6)
- KBTBD12 (kelch repeat and BTB domain containing 12)
- PCMTD2 (protein-L-isoaspartate (D-aspartate) O-methyltransferase domain containing 2)
- TTC28 (tetratricopeptide repeat domain 28)
- KREMEN1 (kringle containing transmembrane protein 1)
- HMGXB3 (HMG-box containing 3)
- TBC1D20 (TBC1 domain family member 20)
- PDGFRB (platelet derived growth factor receptor beta)
- CLUH (CLUH binding protein of NUMT mRNA)
- ANKRD11 (ankyrin repeat domain 11)
- DIP2B (DIP2 acetate--CoA ligase B (putative))
- USP8 (ubiquitin specific peptidase 8)
- GGA2 (golgi associated, gamma adaptin ear containing, ARF binding protein 2)
- BTBD8 (BTB domain containing 8)
- PIMREG (PICALM interacting mitotic regulator)
- SEC61A1 (SEC61 translocon subunit alpha 1)
- TBC1D9B (TBC1 domain family member 9B)
